Disease: dystonia 22, juvenile-onset
Species: Rattus norvegicus
Database: Rat Genome Database disease ontology annotations
Description: A dystonia characterized by progressive, generalized dystonia associated with cognitive decline and cerebellar atrophy on brain imaging that has material basis in homozygous loss-of-function mutation in the TSPOAP1 gene (610764) on chromosome 17q22.
Identifier: DOID:0060966
Synonyms: DYT22JO
Parent terms: is a autosomal recessive disease; is a dystonia
Evidence codes: ISO sequence orthology

Genes annotated directly (1):
- Tspoap1 (TSPO associated protein 1): ISO from OMIM; ISO from ClinVar PMID:25741868
